Organism: Arabidopsis thaliana
Source: AGRIS AtRegNet (part 1 of 2)

DAP-seq targets, PMID 27203113 (5259):
4CL1, 4CL2, 4CL5, 4CL8, 5PTase12, AAE1, AAE15, AAE17, AAE18, AAE2, AAO2, AAP3, AAP4, AAP5, AAP8, AAPT1, ABA1, ABA4, ABCA2, ABCB15, ABCB18, ABCB20, ABCB24, ABCB28, ABCB29,
ABCB3, ABCB5, ABCC10, ABCC11, ABCG1, ABCG13, ABCG16, ABCG18, ABCG2, ABCG20, ABCG22, ABCG23, ABCG26, ABCG28, ABCG29, ABCG3, ABCG31, ABCG32, ABCG33, ABCG34, ABCG40, ABCG6, ABCI12, ABCI19, ABCI20,
ABF1, ABF2, ABF3, ABI1, ABO6, ABR1, ACA.l, ACA10, ACA11, ACA2, ACA7, ACA8, ACAT2, ACBP1, ACC1, ACD11, ACD32.1, ACDO1, ACHT5, ACLA-1, ACLA-2, ACLB-1, ACO2, ACOS5, ACR3,
ACR7, ACR8, ACS11, ACS2, ACS5, ACS7, ACS8, ACS9, ACX3, ACX6, ADA2A, ADAP, ADCL, ADF1, ADF4, ADF5, ADH1, ADK2, ADL6, ADR1, ADT1, ADT4, ADT5, ADT6, AER,
AFB2, AFB3, AFH1, AFH14, AFP3, AGC1.5, AGD2, AGL103, AGL104, AGL16, AGL20, AGL21, AGL26, AGL52, AGL67, AGL79, AGL86, AGL91, AGL95, AGL97, AGO1, AGO4, AGO5, AGO9, AGP10,
AGP17, AGP18, AGP21, AGP30, AGP9, AGT2, AHL1, AHP1, AHP3, AIG2, AIL7, AILP1, AIR3, AK-LYS1, AKR2B, ALA2, ALATS, ALB3, ALB4, ALDH10A9, ALDH12A1, ALDH2B7, ALDH2C4, ALDH3H1, ALDH3I1,
ALPHA DOX2, ALPHA-SNAP2, ALY2, ALY3, AMT1;2, AMT1;3, AMT1;5, AMY2, AMY3, ANAC026, ANK1, ANNAT3, ANNAT4, ANT1, AO4, AOP3, AOX1A, AP19, AP3, AP4.3A, APC11, APC6, APG2, APK, APK2B,
APL2, APR1, APT1, APT4, APX1, APX5, APX6, APY1, APY2, ARA7, ARAC5, ARAD2, ARF1, ARF17, ARF4, ARF8, ARI8, ARK2, ARLA1A, ARLA1C, ARP4, ARP4A, arpc2b, ARPC4, ARR3,
ARR4, ARR7, ARR9, ArRABA1h, ARSK1, AS2, ASA1, ASA2, ASF1B, ASG2, ASHH1, ASL15, ASN1, ASP4, AST91, AT-HF, AT-IE, AT1G01080, AT1G01115, AT1G01150, AT1G01230, AT1G01355, AT1G01450, AT1G01471, AT1G01490,
AT1G01570, AT1G01980, AT1G01990, AT1G02030, AT1G02110, AT1G02470, AT1G02650, AT1G02770, AT1G02890, AT1G02952, AT1G02990, AT1G03040, AT1G03103, AT1G03220, AT1G03350, AT1G03390, AT1G03400, AT1G03700, AT1G03710, AT1G03820, AT1G03830, AT1G03935, AT1G04140, AT1G04320, AT1G04470,
AT1G04480, AT1G04650, AT1G04660, AT1G04778, AT1G04800, AT1G04840, AT1G04960, AT1G04990, AT1G05040, AT1G05120, AT1G05170, AT1G05270, AT1G05291, AT1G05370, AT1G05450, AT1G05650, AT1G05660, AT1G05670, AT1G05790, AT1G05805, AT1G05835, AT1G05950, AT1G06020, AT1G06149, AT1G06170,
AT1G06210, AT1G06240, AT1G06265, AT1G06340, AT1G06470, AT1G06475, AT1G06550, AT1G06590, AT1G06720, AT1G07040, AT1G07080, AT1G07100, AT1G07220, AT1G07270, AT1G07280, AT1G07440, AT1G07450, AT1G07520, AT1G07615, AT1G07650, AT1G07700, AT1G07760, AT1G07795, AT1G07885, AT1G08040,
AT1G08050, AT1G08270, AT1G08760, AT1G08910, AT1G08985, AT1G09060, AT1G09110, AT1G09130, AT1G09157, AT1G09176, AT1G09220, AT1G09280, AT1G09310, AT1G09320, AT1G09360, AT1G09390, AT1G09440, AT1G09820, AT1G09880, AT1G09920, AT1G10140, AT1G10350, AT1G10410, AT1G10538, AT1G10640,
AT1G10747, AT1G10810, AT1G10900, AT1G11070, AT1G11090, AT1G11360, AT1G11608, AT1G11740, AT1G11820, AT1G11850, AT1G11925, AT1G12000, AT1G12010, AT1G12050, AT1G12070, AT1G12120, AT1G12180, AT1G12320, AT1G12330, AT1G12380, AT1G12390, AT1G12411, AT1G12440, AT1G12460, AT1G12570,
AT1G12670, AT1G12990, AT1G13130, AT1G13160, AT1G13310, AT1G13360, AT1G13370, AT1G13480, AT1G13635, AT1G13970, AT1G14010, AT1G14040, AT1G14120, AT1G14160, AT1G14170, AT1G14225, AT1G14260, AT1G14315, AT1G14430, AT1G14549, AT1G14580, AT1G14630, AT1G14686, AT1G14710, AT1G15002,
AT1G15120, AT1G15260, AT1G15290, AT1G15370, AT1G15730, AT1G15770, AT1G15800, AT1G16100, AT1G16170, AT1G16210, AT1G16290, AT1G16350, AT1G16500, AT1G16560, AT1G16770, AT1G16790, AT1G16830, AT1G17230, AT1G17270, AT1G17277, AT1G17430, AT1G17520, AT1G17960, AT1G18265, AT1G18290,
AT1G18310, AT1G18335, AT1G18735, AT1G18760, AT1G18820, AT1G18950, AT1G18980, AT1G19030, AT1G19190, AT1G19230, AT1G19310, AT1G19340, AT1G19450, AT1G19470, AT1G19485, AT1G19540, AT1G19690, AT1G19830, AT1G19840, AT1G19880, AT1G19968, AT1G19970, AT1G20220, AT1G20270, AT1G20290,
AT1G20370, AT1G20540, AT1G20550, AT1G20790, AT1G20816, AT1G20880, AT1G20910, AT1G20950, AT1G20990, AT1G21000, AT1G21140, AT1G21420, AT1G21470, AT1G21525, AT1G21530, AT1G21540, AT1G21560, AT1G21590, AT1G21730, AT1G21780, AT1G21790, AT1G21810, AT1G21920, AT1G21975, AT1G21990,
AT1G22030, AT1G22065, AT1G22180, AT1G22290, AT1G22320, AT1G22330, AT1G22403, AT1G22410, AT1G22470, AT1G22540, AT1G22560, AT1G22890, AT1G23074, AT1G23110, AT1G23120, AT1G23220, AT1G23240, AT1G23330, AT1G23350, AT1G23390, AT1G23560, AT1G23710, AT1G23724, AT1G23980, AT1G24010,
AT1G24095, AT1G24140, AT1G24212, AT1G24265, AT1G24267, AT1G24320, AT1G24330, AT1G24388, AT1G24480, AT1G24530, AT1G24560, AT1G24575, AT1G24600, AT1G24657, AT1G24733, AT1G25390, AT1G25430, AT1G25530, AT1G25550, AT1G25570, AT1G26160, AT1G26200, AT1G26218, AT1G26270, AT1G26330,
AT1G26370, AT1G26500, AT1G26620, AT1G26640, AT1G26740, AT1G26761, AT1G26773, AT1G26815, AT1G26916, AT1G26921, AT1G26930, AT1G27050, AT1G27100, AT1G27120, AT1G27220, AT1G27330, AT1G27590, AT1G27595, AT1G27695, AT1G27890, AT1G28080, AT1G28100, AT1G28190, AT1G28327, AT1G28350,
AT1G28410, AT1G28447, AT1G28590, AT1G28640, AT1G28680, AT1G28815, AT1G29000, AT1G29060, AT1G29070, AT1G29090, AT1G29220, AT1G29250, AT1G29290, AT1G29320, AT1G29380, AT1G29500, AT1G29630, AT1G29670, AT1G29710, AT1G29740, AT1G29790, AT1G29840, AT1G29850, AT1G29880, AT1G29950,
AT1G30050, AT1G30090, AT1G30130, AT1G30260, AT1G30310, AT1G30473, AT1G30690, AT1G30700, AT1G30730, AT1G30750, AT1G30780, AT1G30820, AT1G30860, AT1G30921, AT1G31040, AT1G31130, AT1G31300, AT1G31370, AT1G31380, AT1G31390, AT1G31440, AT1G31490, AT1G31772, AT1G31850, AT1G31900,
AT1G31950, AT1G31983, AT1G32110, AT1G32172, AT1G32190, AT1G32290, AT1G32410, AT1G32520, AT1G32610, AT1G32650, AT1G32670, AT1G32700, AT1G32710, AT1G32928, AT1G32970, AT1G33010, AT1G33020, AT1G33070, AT1G33170, AT1G33340, AT1G33440, AT1G33510, AT1G33550, AT1G33600, AT1G33750,
AT1G33780, AT1G33860, AT1G34020, AT1G34090, AT1G34100, AT1G34110, AT1G34250, AT1G34350, AT1G34510, AT1G34545, AT1G34580, AT1G34640, AT1G35180, AT1G35186, AT1G35200, AT1G35220, AT1G35270, AT1G35333, AT1G35405, AT1G35535, AT1G35612, AT1G35663, AT1G35710, AT1G35735, AT1G35830,
AT1G35890, AT1G35900, AT1G36050, AT1G36060, AT1G36070, AT1G36078, AT1G36150, AT1G36220, AT1G36420, AT1G36441, AT1G36490, AT1G36650, AT1G36675, AT1G36730, AT1G36732, AT1G36980, AT1G37095, AT1G37113, AT1G38140, AT1G42003, AT1G42110, AT1G42420, AT1G42430, AT1G42440, AT1G42470,
AT1G42490, AT1G42700, AT1G42888, AT1G43300, AT1G43666, AT1G43835, AT1G43860, AT1G43940, AT1G44120, AT1G44150, AT1G44970, AT1G44990, AT1G45010, AT1G45120, AT1G45150, AT1G45231, AT1G46192, AT1G46840, AT1G47280, AT1G47320, AT1G47330, AT1G47350, AT1G47390, AT1G47405, AT1G47480,
AT1G47565, AT1G47655, AT1G47880, AT1G47940, AT1G47946, AT1G47980, AT1G48080, AT1G48090, AT1G48325, AT1G48430, AT1G48570, AT1G48610, AT1G48690, AT1G48840, AT1G48870, AT1G48990, AT1G49030, AT1G49070, AT1G49230, AT1G49250, AT1G49350, AT1G49450, AT1G49490, AT1G49550, AT1G49580,
AT1G49700, AT1G49975, AT1G50020, AT1G50050, AT1G50410, AT1G50650, AT1G50691, AT1G50730, AT1G50732, AT1G50740, AT1G50870, AT1G50954, AT1G50970, AT1G51200, AT1G51230, AT1G51300, AT1G51310, AT1G51320, AT1G51380, AT1G51580, AT1G51720, AT1G51745, AT1G51790, AT1G51840, AT1G52070,
AT1G52100, AT1G52120, AT1G52140, AT1G52190, AT1G52200, AT1G52420, AT1G52470, AT1G52565, AT1G52620, AT1G52780, AT1G52790, AT1G52820, AT1G52855, AT1G53050, AT1G53110, AT1G53370, AT1G53400, AT1G53430, AT1G53440, AT1G53541, AT1G53633, AT1G53930, AT1G54035, AT1G54230, AT1G54410,
AT1G54540, AT1G54550, AT1G54610, AT1G54660, AT1G54775, AT1G54890, AT1G55040, AT1G55200, AT1G55210, AT1G55260, AT1G55270, AT1G55340, AT1G55360, AT1G55680, AT1G55770, AT1G55880, AT1G56020, AT1G56045, AT1G56230, AT1G56233, AT1G56242, AT1G56270, AT1G56300, AT1G56310, AT1G56320,
AT1G56385, AT1G56390, AT1G56420, AT1G56480, AT1G56620, AT1G56630, AT1G56660, AT1G57710, AT1G57720, AT1G57765, AT1G58025, AT1G58055, AT1G58060, AT1G58170, AT1G58248, AT1G58265, AT1G58320, AT1G58410, AT1G58420, AT1G59453, AT1G59550, AT1G59660, AT1G59780, AT1G59790, AT1G59970,
AT1G60180, AT1G60290, AT1G60320, AT1G60400, AT1G60420, AT1G60480, AT1G60670, AT1G60783, AT1G60900, AT1G61150, AT1G61240, AT1G61260, AT1G61350, AT1G61650, AT1G61667, AT1G61670, AT1G61710, AT1G61740, AT1G61770, AT1G61795, AT1G61920, AT1G62045, AT1G62085, AT1G62190, AT1G62290,
AT1G62305, AT1G62310, AT1G62333, AT1G62350, AT1G62370, AT1G62530, AT1G62850, AT1G62860, AT1G62863, AT1G62981, AT1G63010, AT1G63060, AT1G63080, AT1G63140, AT1G63660, AT1G63720, AT1G63740, AT1G63820, AT1G63835, AT1G63840, AT1G63850, AT1G63860, AT1G63870, AT1G64010, AT1G64150,
AT1G64235, AT1G64250, AT1G64270, AT1G64370, AT1G64385, AT1G64470, AT1G64600, AT1G64610, AT1G64620, AT1G64650, AT1G64680, AT1G64710, AT1G64850, AT1G64890, AT1G64910, AT1G65150, AT1G65481, AT1G65550, AT1G65940, AT1G65985, AT1G66045, AT1G66110, AT1G66130, AT1G66180, AT1G66245,
AT1G66310, AT1G66360, AT1G66460, AT1G66534, AT1G66810, AT1G66890, AT1G67050, AT1G67105, AT1G67120, AT1G67310, AT1G67328, AT1G67340, AT1G67350, AT1G67590, AT1G67635, AT1G67670, AT1G67700, AT1G67792, AT1G67856, AT1G67875, AT1G67890, AT1G68040, AT1G68270, AT1G68300, AT1G68350,
AT1G68360, AT1G68440, AT1G68470, AT1G68490, AT1G68568, AT1G68650, AT1G68670, AT1G68710, AT1G68780, AT1G68810, AT1G68845, AT1G68850, AT1G68872, AT1G68905, AT1G68980, AT1G69030, AT1G69060, AT1G69150, AT1G69170, AT1G69190, AT1G69250, AT1G69252, AT1G69350, AT1G69360, AT1G69460,
AT1G69526, AT1G69570, AT1G69572, AT1G69610, AT1G69710, AT1G69760, AT1G69900, AT1G69990, AT1G70020, AT1G70050, AT1G70130, AT1G70250, AT1G70360, AT1G70390, AT1G70400, AT1G70570, AT1G70581, AT1G70620, AT1G70780, AT1G70782, AT1G70790, AT1G70900, AT1G71000, AT1G71015, AT1G71070,
AT1G71110, AT1G71200, AT1G71240, AT1G71290, AT1G71360, AT1G71691, AT1G71695, AT1G71710, AT1G71870, AT1G71970, AT1G72010, AT1G72230, AT1G72240, AT1G72250, AT1G72270, AT1G72430, AT1G72510, AT1G72540, AT1G72580, AT1G72590, AT1G72860, AT1G72950, AT1G73020, AT1G73066, AT1G73240,
AT1G73350, AT1G73380, AT1G73390, AT1G73430, AT1G73470, AT1G73480, AT1G73600, AT1G73760, AT1G73890, AT1G73920, AT1G73930, AT1G73940, AT1G74120, AT1G74250, AT1G74300, AT1G74330, AT1G74360, AT1G74410, AT1G74730, AT1G74790, AT1G75170, AT1G75190, AT1G75230, AT1G75370, AT1G75388,
AT1G75460, AT1G75580, AT1G75670, AT1G75760, AT1G75800, AT1G75810, AT1G76010, AT1G76065, AT1G76120, AT1G76170, AT1G76250, AT1G76270, AT1G76550, AT1G76570, AT1G76610, AT1G76880, AT1G76920, AT1G76940, AT1G77030, AT1G77090, AT1G77131, AT1G77200, AT1G77250, AT1G77370, AT1G77405,
AT1G77500, AT1G77520, AT1G77600, AT1G77620, AT1G77660, AT1G77670, AT1G77682, AT1G77750, AT1G77800, AT1G77855, AT1G78060, AT1G78110, AT1G78210, AT1G78250, AT1G78400, AT1G78420, AT1G78480, AT1G78790, AT1G79160, AT1G79170, AT1G79510, AT1G79710, AT1G79870, AT1G79970, AT1G80030,
AT1G80120, AT1G80133, AT1G80220, AT1G80250, AT1G80500, AT1G80520, AT1G80610, AT1G80690, AT2G01010, AT2G01023, AT2G01250, AT2G01510, AT2G01600, AT2G01667, AT2G01755, AT2G01800, AT2G01818, AT2G01820, AT2G01840, AT2G01900, AT2G02030, AT2G02060, AT2G02430, AT2G02490, AT2G02770,
AT2G02795, AT2G02870, AT2G02960, AT2G03370, AT2G03390, AT2G03460, AT2G03550, AT2G03580, AT2G03640, AT2G03740, AT2G03915, AT2G03920, AT2G03955, AT2G03958, AT2G03970, AT2G03980, AT2G04035, AT2G04060, AT2G04110, AT2G04115, AT2G04280, AT2G04310, AT2G04400, AT2G04480, AT2G04510,
AT2G04570, AT2G04910, AT2G04925, AT2G04930, AT2G05020, AT2G05150, AT2G05310, AT2G05420, AT2G05580, AT2G05800, AT2G05810, AT2G05830, AT2G05920, AT2G05970, AT2G05980, AT2G05985, AT2G06020, AT2G06025, AT2G06060, AT2G06170, AT2G06260, AT2G06290, AT2G06500, AT2G06790, AT2G06845,
AT2G06910, AT2G07100, AT2G07170, AT2G07190, AT2G07240, AT2G07420, AT2G07530, AT2G07540, AT2G07550, AT2G07687, AT2G07711, AT2G08986, AT2G10020, AT2G10030, AT2G10253, AT2G10260, AT2G10990, AT2G11150, AT2G11240, AT2G11462, AT2G11485, AT2G11530, AT2G11670, AT2G11820, AT2G11830,
AT2G11850, AT2G12010, AT2G12330, AT2G12410, AT2G12460, AT2G12475, AT2G12630, AT2G12646, AT2G12660, AT2G13116, AT2G13128, AT2G13175, AT2G13180, AT2G13270, AT2G13274, AT2G13363, AT2G13470, AT2G13590, AT2G13690, AT2G13705, AT2G13840, AT2G14200, AT2G14255, AT2G14290, AT2G14440,
AT2G14690, AT2G14760, AT2G14860, AT2G15042, AT2G15270, AT2G15580, AT2G15780, AT2G15815, AT2G15910, AT2G16140, AT2G16225, AT2G16230, AT2G16290, AT2G16690, AT2G16710, AT2G16760, AT2G16960, AT2G16980, AT2G17064, AT2G17210, AT2G17240, AT2G17490, AT2G17680, AT2G17710, AT2G17723,
AT2G17760, AT2G18010, AT2G18162, AT2G18480, AT2G18490, AT2G18530, AT2G18560, AT2G18620, AT2G18690, AT2G18770, AT2G18890, AT2G18940, AT2G19080, AT2G19090, AT2G19146, AT2G19150, AT2G19160, AT2G19180, AT2G19200, AT2G19210, AT2G19380, AT2G19385, AT2G19730, AT2G19750, AT2G19910,
AT2G20030, AT2G20110, AT2G20250, AT2G20320, AT2G20330, AT2G20460, AT2G20495, AT2G20500, AT2G20597, AT2G20790, AT2G20921, AT2G21020, AT2G21100, AT2G21120, AT2G21200, AT2G21340, AT2G21430, AT2G21570, AT2G21630, AT2G21640, AT2G21720, AT2G21830, AT2G22080, AT2G22201, AT2G22320,
AT2G22335, AT2G22380, AT2G22400, AT2G22482, AT2G22510, AT2G22530, AT2G22590, AT2G22620, AT2G22660, AT2G22802, AT2G22880, AT2G22890, AT2G23118, AT2G23270, AT2G23300, AT2G23440, AT2G23450, AT2G23540, AT2G23690, AT2G23700, AT2G23710, AT2G23720, AT2G23834, AT2G23840, AT2G23870,
AT2G23910, AT2G24030, AT2G24060, AT2G24240, AT2G24250, AT2G24280, AT2G24310, AT2G24350, AT2G24470, AT2G24510, AT2G24545, AT2G24580, AT2G24620, AT2G24650, AT2G24681, AT2G24700, AT2G24748, AT2G24834, AT2G24880, AT2G24960, AT2G25100, AT2G25220, AT2G25355, AT2G25482, AT2G25530,
AT2G25590, AT2G25650, AT2G25740, AT2G25970, AT2G26090, AT2G26110, AT2G26130, AT2G26340, AT2G26470, AT2G26680, AT2G26750, AT2G26780, AT2G26800, AT2G26920, AT2G27130, AT2G27160, AT2G27228, AT2G27260, AT2G27270, AT2G27420, AT2G27500, AT2G27610, AT2G27680, AT2G27770, AT2G27775,
AT2G27940, AT2G28080, AT2G28140, AT2G28150, AT2G28315, AT2G28370, AT2G28400, AT2G28426, AT2G28580, AT2G28605, AT2G28620, AT2G28680, AT2G28720, AT2G28870, AT2G28940, AT2G28960, AT2G28970, AT2G28980, AT2G29040, AT2G29210, AT2G29340, AT2G29590, AT2G29600, AT2G29628, AT2G29710,
AT2G29780, AT2G29800, AT2G29810, AT2G29820, AT2G29860, AT2G30120, AT2G30150, AT2G30310, AT2G30350, AT2G30480, AT2G30630, AT2G30660, AT2G30680, AT2G30850, AT2G31005, AT2G31090, AT2G31100, AT2G31210, AT2G31215, AT2G31218, AT2G31345, AT2G31370, AT2G31440, AT2G31590, AT2G31620,
AT2G31670, AT2G31730, AT2G31790, AT2G31920, AT2G31930, AT2G31981, AT2G32000, AT2G32020, AT2G32050, AT2G32179, AT2G32275, AT2G32487, AT2G32710, AT2G32880, AT2G33160, AT2G33360, AT2G33650, AT2G33705, AT2G33710, AT2G33970, AT2G34010, AT2G34060, AT2G34110, AT2G34185, AT2G34210,
AT2G34250, AT2G34380, AT2G34510, AT2G34590, AT2G34610, AT2G34620, AT2G34800, AT2G34840, AT2G34890, AT2G34910, AT2G35070, AT2G35140, AT2G35360, AT2G35410, AT2G35585, AT2G35750, AT2G35850, AT2G36160, AT2G36210, AT2G36290, AT2G36355, AT2G36370, AT2G36500, AT2G36680, AT2G36720,
AT2G36724, AT2G36730, AT2G36770, AT2G36810, AT2G36881, AT2G36970, AT2G37030, AT2G37070, AT2G37200, AT2G37240, AT2G37478, AT2G37480, AT2G37500, AT2G37580, AT2G37660, AT2G37670, AT2G37680, AT2G37690, AT2G37840, AT2G37900, AT2G37930, AT2G37960, AT2G38100, AT2G38152, AT2G38240,
AT2G38255, AT2G38300, AT2G38304, AT2G38500, AT2G38544, AT2G38600, AT2G38680, AT2G38800, AT2G38823, AT2G38870, AT2G38970, AT2G39020, AT2G39110, AT2G39210, AT2G39530, AT2G39640, AT2G39710, AT2G39750, AT2G39870, AT2G40020, AT2G40070, AT2G40116, AT2G40270, AT2G40280, AT2G40360,
AT2G40420, AT2G40435, AT2G40520, AT2G40680, AT2G40925, AT2G41130, AT2G41160, AT2G41170, AT2G41225, AT2G41380, AT2G41390, AT2G41451, AT2G41710, AT2G41730, AT2G41745, AT2G41780, AT2G41810, AT2G41870, AT2G41905, AT2G41980, AT2G41990, AT2G42005, AT2G42030, AT2G42060, AT2G42100,
AT2G42150, AT2G42300, AT2G42310, AT2G42360, AT2G42520, AT2G42760, AT2G42770, AT2G42940, AT2G42950, AT2G42990, AT2G43140, AT2G43160, AT2G43260, AT2G43300, AT2G43320, AT2G43390, AT2G43420, AT2G43670, AT2G43700, AT2G43740, AT2G44040, AT2G44130, AT2G44230, AT2G44240, AT2G44255,
AT2G44430, AT2G44500, AT2G44578, AT2G44581, AT2G44710, AT2G44925, AT2G44940, AT2G45040, AT2G45126, AT2G45220, AT2G45300, AT2G45460, AT2G45750, AT2G45850, AT2G45870, AT2G46040, AT2G46060, AT2G46300, AT2G46308, AT2G46360, AT2G46375, AT2G46420, AT2G46495, AT2G46550, AT2G46735,
AT2G46910, AT2G47250, AT2G47370, AT2G47410, AT2G47500, AT2G47630, AT2G48000, AT2G48030, AT2G48130, AT2G48160, AT3G01300, AT3G01310, AT3G01325, AT3G01380, AT3G01450, AT3G01490, AT3G01560, AT3G01590, AT3G01760, AT3G01810, AT3G01820, AT3G01880, AT3G01960, AT3G01980, AT3G02200,
AT3G02420, AT3G02555, AT3G02630, AT3G02640, AT3G02880, AT3G03130, AT3G03150, AT3G03240, AT3G03290, AT3G03360, AT3G03400, AT3G03430, AT3G03440, AT3G03590, AT3G03610, AT3G03700, AT3G03773, AT3G03776, AT3G03880, AT3G03940, AT3G04010, AT3G04160, AT3G04220, AT3G04300, AT3G04480,
AT3G04500, AT3G04750, AT3G04780, AT3G04980, AT3G05155, AT3G05165, AT3G05230, AT3G05320, AT3G05390, AT3G05440, AT3G05460, AT3G05510, AT3G05600, AT3G05602, AT3G05675, AT3G05685, AT3G05746, AT3G05830, AT3G05835, AT3G06070, AT3G06390, AT3G06410, AT3G06480, AT3G06665, AT3G06750,
AT3G06770, AT3G06880, AT3G06950, AT3G06962, AT3G07010, AT3G07090, AT3G07150, AT3G07180, AT3G07210, AT3G07270, AT3G07320, AT3G07460, AT3G07470, AT3G07500, AT3G07570, AT3G07860, AT3G07870, AT3G08520, AT3G08630, AT3G08885, AT3G08890, AT3G08960, AT3G09010, AT3G09032, AT3G09060,
AT3G09200, AT3G09385, AT3G09405, AT3G09410, AT3G09510, AT3G09670, AT3G09890, AT3G09975, AT3G09980, AT3G10116, AT3G10195, AT3G10240, AT3G10260, AT3G10330, AT3G10350, AT3G10590, AT3G10915, AT3G10990, AT3G11000, AT3G11100, AT3G11210, AT3G11280, AT3G11300, AT3G11320, AT3G11325,
AT3G11390, AT3G11402, AT3G11405, AT3G11490, AT3G11580, AT3G11780, AT3G11800, AT3G11870, AT3G11880, AT3G11930, AT3G11960, AT3G12020, AT3G12260, AT3G12510, AT3G12540, AT3G12545, AT3G12590, AT3G12650, AT3G12775, AT3G12840, AT3G12880, AT3G12915, AT3G12930, AT3G12965, AT3G12981,
AT3G13010, AT3G13226, AT3G13227, AT3G13270, AT3G13370, AT3G13430, AT3G13510, AT3G13590, AT3G13610, AT3G13660, AT3G13670, AT3G13760, AT3G13950, AT3G13980, AT3G13990, AT3G14120, AT3G14172, AT3G14200, AT3G14280, AT3G14380, AT3G14475, AT3G14710, AT3G14750, AT3G14870, AT3G14880,
AT3G14960, AT3G15010, AT3G15040, AT3G15115, AT3G15200, AT3G15220, AT3G15250, AT3G15300, AT3G15480, AT3G15518, AT3G15600, AT3G15604, AT3G15630, AT3G15770, AT3G15920, AT3G15930, AT3G15940, AT3G15970, AT3G16160, AT3G16210, AT3G16230, AT3G16330, AT3G16555, AT3G16710, AT3G16780,
AT3G16800, AT3G16850, AT3G16940, AT3G17030, AT3G17070, AT3G17090, AT3G17120, AT3G17130, AT3G17200, AT3G17265, AT3G17490, AT3G17530, AT3G17570, AT3G17580, AT3G18235, AT3G18291, AT3G18350, AT3G18360, AT3G18430, AT3G18530, AT3G18560, AT3G18600, AT3G18930, AT3G19100, AT3G19200,
AT3G19360, AT3G19370, AT3G19520, AT3G19530, AT3G19615, AT3G19740, AT3G19850, AT3G19910, AT3G20015, AT3G20280, AT3G20360, AT3G20390, AT3G20430, AT3G20510, AT3G20640, AT3G20730, AT3G20800, AT3G20975, AT3G21020, AT3G21210, AT3G21320, AT3G21330, AT3G21351, AT3G21480, AT3G21590,
AT3G21950, AT3G22030, AT3G22070, AT3G22080, AT3G22121, AT3G22133, AT3G22142, AT3G22160, AT3G22183, AT3G22210, AT3G22440, AT3G22450, AT3G22540, AT3G22600, AT3G22620, AT3G22730, AT3G22845, AT3G22961, AT3G23085, AT3G23090, AT3G23160, AT3G23260, AT3G23300, AT3G23460, AT3G23570,
AT3G23620, AT3G23633, AT3G23750, AT3G23880, AT3G24005, AT3G24030, AT3G24040, AT3G24060, AT3G24150, AT3G24190, AT3G24420, AT3G24450, AT3G24480, AT3G24490, AT3G24530, AT3G24600, AT3G24750, AT3G24840, AT3G25030, AT3G25080, AT3G25150, AT3G25221, AT3G25260, AT3G25400, AT3G25495,
AT3G25510, AT3G25630, AT3G25790, AT3G25795, AT3G25840, AT3G25950, AT3G26010, AT3G26110, AT3G26130, AT3G26340, AT3G26380, AT3G26440, AT3G26580, AT3G26612, AT3G26730, AT3G26750, AT3G26920, AT3G26930, AT3G26950, AT3G26960, AT3G27100, AT3G27200, AT3G27210, AT3G27283, AT3G27350,
AT3G27360, AT3G27500, AT3G27555, AT3G27570, AT3G27630, AT3G28040, AT3G28110, AT3G28280, AT3G28350, AT3G28400, AT3G28430, AT3G28460, AT3G28500, AT3G28550, AT3G28630, AT3G28700, AT3G28720, AT3G28915, AT3G28918, AT3G29032, AT3G29034, AT3G29037, AT3G29175, AT3G29252, AT3G29260,
AT3G29305, AT3G29620, AT3G29630, AT3G29633, AT3G29767, AT3G29773, AT3G29781, AT3G29787, AT3G29800, AT3G29830, AT3G29970, AT3G30122, AT3G30147, AT3G30214, AT3G30280, AT3G30300, AT3G30310, AT3G30335, AT3G30380, AT3G30460, AT3G30570, AT3G30685, AT3G30710, AT3G30712, AT3G30716,
AT3G30737, AT3G30790, AT3G30803, AT3G30839, AT3G30841, AT3G30847, AT3G31023, AT3G31365, AT3G31960, AT3G31970, AT3G32031, AT3G32050, AT3G32375, AT3G32445, AT3G32917, AT3G32940, AT3G32980, AT3G33058, AT3G33103, AT3G33169, AT3G33494, AT3G33530, AT3G41979, AT3G42050, AT3G42052,
AT3G42178, AT3G42180, AT3G42190, AT3G42203, AT3G42320, AT3G42350, AT3G42400, AT3G42445, AT3G42476, AT3G42550, AT3G42557, AT3G42653, AT3G42656, AT3G42717, AT3G42727, AT3G42791, AT3G42835, AT3G42837, AT3G42850, AT3G42900, AT3G43175, AT3G43200, AT3G43291, AT3G43320, AT3G43522,
AT3G43526, AT3G43573, AT3G43650, AT3G43652, AT3G43654, AT3G43657, AT3G43690, AT3G43828, AT3G43950, AT3G43990, AT3G44000, AT3G44205, AT3G44230, AT3G44264, AT3G44326, AT3G44450, AT3G44605, AT3G44610, AT3G44765, AT3G44810, AT3G44830, AT3G44850, AT3G44980, AT3G45180, AT3G45210,
AT3G45220, AT3G45260, AT3G45320, AT3G45530, AT3G45673, AT3G45680, AT3G45750, AT3G45755, AT3G45800, AT3G45840, AT3G45850, AT3G45935, AT3G46170, AT3G46206, AT3G46240, AT3G46340, AT3G46345, AT3G46400, AT3G46410, AT3G46482, AT3G46490, AT3G46500, AT3G46610, AT3G46680, AT3G46810,
AT3G46950, AT3G46960, AT3G47050, AT3G47200, AT3G47342, AT3G47580, AT3G47610, AT3G47910, AT3G47965, AT3G48115, AT3G48120, AT3G48180, AT3G48195, AT3G48344, AT3G48460, AT3G48540, AT3G48760, AT3G48770, AT3G48820, AT3G48840, AT3G48940, AT3G48970, AT3G49040, AT3G49055, AT3G49140,
AT3G49190, AT3G49200, AT3G49270, AT3G49305, AT3G49320, AT3G49330, AT3G49440, AT3G49480, AT3G49490, AT3G49645, AT3G49720, AT3G49790, AT3G49820, AT3G49832, AT3G49930, AT3G49950, AT3G50040, AT3G50050, AT3G50090, AT3G50120, AT3G50150, AT3G50200, AT3G50280, AT3G50320, AT3G50337,
AT3G50340, AT3G50350, AT3G50370, AT3G50380, AT3G50400, AT3G50430, AT3G50610, AT3G50620, AT3G50665, AT3G50685, AT3G50751, AT3G50800, AT3G50810, AT3G50990, AT3G51050, AT3G51265, AT3G51320, AT3G51400, AT3G51510, AT3G51660, AT3G51670, AT3G51710, AT3G51750, AT3G51930, AT3G51950,
AT3G52030, AT3G52072, AT3G52170, AT3G52210, AT3G52302, AT3G52410, AT3G52470, AT3G52550, AT3G52640, AT3G52700, AT3G53050, AT3G53100, AT3G53140, AT3G53235, AT3G53590, AT3G53600, AT3G53820, AT3G53960, AT3G53990, AT3G54150, AT3G54240, AT3G54250, AT3G54270, AT3G54290, AT3G54360,
AT3G54450, AT3G54530, AT3G54570, AT3G54680, AT3G54940, AT3G55020, AT3G55180, AT3G55420, AT3G55430, AT3G55470, AT3G55573, AT3G55590, AT3G55646, AT3G55672, AT3G55677, AT3G55840, AT3G55870, AT3G55940, AT3G56080, AT3G56220, AT3G56230, AT3G56250, AT3G56275, AT3G56580, AT3G56750,
AT3G56890, AT3G56930, AT3G57000, AT3G57030, AT3G57072, AT3G57120, AT3G57250, AT3G57340, AT3G57470, AT3G57580, AT3G57680, AT3G57800, AT3G57890, AT3G57950, AT3G57958, AT3G58080, AT3G58330, AT3G58540, AT3G58610, AT3G58770, AT3G58830, AT3G58900, AT3G59020, AT3G59080, AT3G59110,
AT3G59120, AT3G59180, AT3G59210, AT3G59230, AT3G59240, AT3G59300, AT3G59415, AT3G59570, AT3G59650, AT3G59660, AT3G59750, AT3G59850, AT3G59980, AT3G60060, AT3G60200, AT3G60318, AT3G60370, AT3G60420, AT3G60450, AT3G60560, AT3G60580, AT3G60590, AT3G60760, AT3G60790, AT3G60860,
AT3G60910, AT3G60960, AT3G61185, AT3G61198, AT3G61200, AT3G61390, AT3G61490, AT3G61500, AT3G61560, AT3G61678, AT3G61680, AT3G61700, AT3G61755, AT3G61810, AT3G61825, AT3G62097, AT3G62120, AT3G62270, AT3G62336, AT3G62350, AT3G62360, AT3G62590, AT3G62900, AT3G62990, AT3G63233,
AT3G63240, AT3G63290, AT3G63340, AT3G63460, AT4G00070, AT4G00300, AT4G00320, AT4G00390, AT4G00695, AT4G00755, AT4G01023, AT4G01040, AT4G01090, AT4G01245, AT4G01280, AT4G01355, AT4G01515, AT4G01570, AT4G01575, AT4G01730, AT4G01870, AT4G01897, AT4G02010, AT4G02120, AT4G02140,
AT4G02200, AT4G02410, AT4G02420, AT4G02465, AT4G02555, AT4G02660, AT4G02760, AT4G02830, AT4G02950, AT4G03115, AT4G03230, AT4G03376, AT4G03380, AT4G03420, AT4G03540, AT4G03620, AT4G03873, AT4G03914, AT4G04077, AT4G04145, AT4G04150, AT4G04407, AT4G04520, AT4G04601, AT4G04750,
AT4G04925, AT4G04940, AT4G05030, AT4G05040, AT4G05340, AT4G05500, AT4G05582, AT4G05635, AT4G06569, AT4G06598, AT4G06599, AT4G06611, AT4G06635, AT4G06676, AT4G06700, AT4G07496, AT4G07516, AT4G07517, AT4G07583, AT4G07666, AT4G07780, AT4G07965, AT4G08000, AT4G08028, AT4G08071,
AT4G08092, AT4G08093, AT4G08094, AT4G08110, AT4G08136, AT4G08160, AT4G08210, AT4G08230, AT4G08280, AT4G08310, AT4G08351, AT4G08695, AT4G08740, AT4G08910, AT4G08949, AT4G08967, AT4G09012, AT4G09110, AT4G09150, AT4G09450, AT4G09670, AT4G09760, AT4G09810, AT4G09860, AT4G10030

Transcription factor: MYB49 (AT5G54230)
